Gene list: Increased Susceptibility To Autoimmune Diabetes MP:0004803
Species: Mus musculus
Database: Enrichr library MGI Mammalian Phenotype Level 4 2024
Set type: genes associated with a phenotype
Resource: http://www.informatics.jax.org/

Genes (16):
- Aire (autoimmune regulator)
- Cd274 (CD274 antigen)
- Cd38 (CD38 antigen)
- Cd86 (CD86 antigen)
- E2f1 (E2F transcription factor 1)
- Ighm (immunoglobulin heavy constant mu)
- Il2 (interleukin 2)
- INS
- Lepr (leptin receptor)
- Mcph1 (microcephaly, primary autosomal recessive 1)
- Pdcd1lg2 (programmed cell death 1 ligand 2)
- Ptprn (protein tyrosine phosphatase receptor type N)
- Tlr5 (toll-like receptor 5)
- Tnfsf10 (tumor necrosis factor (ligand) superfamily, member 10)
- Vdr (vitamin D (1,25-dihydroxyvitamin D3) receptor)
- Vtcn1 (V-set domain containing T cell activation inhibitor 1)
